Gene list: GID8
Species: Homo sapiens
Database: Harmonizome dataset Pathway Commons Protein-Protein Interactions
Description: GID complex subunit 8.  (NCBI Entrez Gene Database, 54994)
Link: http://www.ncbi.nlm.nih.gov/gene/54994
Set type: interacting protein
Association: protein-protein associations from low-throughput or high-throughput protein-protein interaction data
Measurement: association by data aggregation

Genes (396):
RPN2, ARL8A, VDAC2, MSH3, NUCLEOLIN, POLDIP2, CLPP, RPL4, SV2A, TAGLN2, KANK1, ZMPSTE24, VAT1, CADM1, ERLIN2, SRSF2, EIF2B4, SDHA, IRS4, PIP4K2C, UBC, CCDC124, AP3B1, NDUFA13, COX6C,
STAT2, NAF1, MARS1, TSPYL1, CLTA, TUBB6, TXN, SPTLC1, ECPAS, NDUFAF3, AP3S1, FAM162A, RAB10, EPB41L2, IMPDH2, PCBP1, TTC1, DHRS7, KPNB1, SLC25A1, ACIN1, RPS3A, GNB3, SRRM2, ATP5F1D,
RAB6A, KPNA1, RPS27, RAB14, SRRM1, ATP5PO, RAB5C, ZRANB2, LRPPRC, YWHAH, SEC61A1, XPOT, MSH2, RPL12, RAB11A, TIMM23, ATP5MK, FKBP8, NAP1L1, PGRMC2, DNAJA2, TAF2, LYAR, ELOB, CEPT1,
HADHB, SAP18, IMMT, TIMM10, CLPX, ALG1, RAB21, TMED2, ELAVL1, VANGL1, PPP6C, CHCHD3, PHB1, IRAK1, WDR77, DHX15, TECR, M6PR, CSNK2A2, TMX1, ATP5F1A, ATXN10, CCDC85C, ACTB, CPT2,
MTA2, PPP2R5C, RBBP4, NDUFA5, DHCR7, HADHA, SFXN1, HNRNPD, TARS2, DYNLL1, TOMM70, EPB41L3, PRP4K, TMEM205, PPP2CB, SEC22B, TOMM22, SYNGR1, CCT7, SMC4, RPSA, EIF2S1, COX17, MAIP1, RPS4X,
GTF3C5, NRF1, PIP4K2A, HSP90AB1, USP7, NDUFAF4, BZW1, TUBB, YBX1, SSR3, YWHAZ, SCAMP3, SLX4IP, CALM1, RAD23A, SDF4, NUMA1, PNN, RUVBL2, PABPC1, ATP5MG, PTRH2, RPL21, DNAJA1, NIPSNAP1,
RFT1, PSMD6, EPB41L1, ZNG1F, RPLP2, XPO5, RPS6, ENY2, PRKDC, UFL1, PNKD, ATP5PB, NOP53, LYPLAL1, ATP1B3, RANBP9, TNPO3, YWHAE, CDIPT, XPO1, PSMD2, PIP4K2B, SCO2, VAPA, MMS19,
HSPA6, MAEA, PCBP2, PHB2, EIF4A1, STIP1, EIF2B2, HSPBP1, TNPO2, RPL23, CCT2, ATXN2L, HACD3, DPM1, SOX2, CYB5B, LRRC1, CHP1, UQCRC2, NUP50, HSD17B12, FANCD2, SLC25A5, BSG, RPL15,
MLLT3, SETD1A, SSR1, ESYT2, ATP5MF, TUBB2A, TMED10, BAX, GCN1, PCNA, HNRNPM, DAD1, NOMO3, CANX, RPL23A, RNPS1, TERF2IP, CCT5, AP3M1, DNAJC11, OSBPL8, DHRS7B, STAT3, CYB5R3, RPS15,
AURKB, ALYREF, IARS1, ATP5F1C, ASPH, ATP5PF, ST13, UBE2C, SLC25A10, SLX1B, ERCC4, YWHAB, RAB7A, PLA2G12A, RPL26, RMND5A, CHCHD6, CLNS1A, SLC1A5, SLC25A18, PNMA2, DKC1, COX5A, EEF1B2, PRMT5,
ACOT8, GTF3C3, YWHAQ, EEF2, EMD, RBFA, SEC61B, EME1, RPLP1, TMEM109, GIGYF1, TBL1X, COX4I1, SLC3A2, NDUFA8, STOML2, RPN1, SLC25A13, VDAC1, RPL3, EPHX1, RPL8, CSNK2A1, SLC16A1, DDB1,
LETM1, DPY30, C1orf35, SLC25A12, PGAM5, RANBP1, KPNA2, C1QBP, MLF2, RPL19, HM13, MKLN1, CLPB, TUBB4A, COXFA4, PPP2R1B, DCAF10, TERF2, WDR26, LMAN2, RPL5, DNAJC7, YWHAG, ARMC8, CSNK2B,
AFG3L2, EEF1G, TNS2, C3, MUS81, KRTCAP2, RUVBL1, TRIM28, SLC37A4, RPL22, SLC25A4, SRPRB, AUP1, HSPD1, ABHD12, FANCI, RPS28, RPS14, BCAP31, GPATCH8, EPRS1, ATP5PD, PGRMC1, TFRC, SNRPF,
SACM1L, HNRNPK, XRCC5, SLX4, RPL13, CCDC47, SCOC, SSR4, RPL17, ATAD3A, CWC27, RPL35, RPL7, VAMP3, ATP1A1, TM9SF2, ELOC, MAD2L1, STUB1, UQCRC1, FAM186B, BAG2, RPL29, DCAF1, RPL36,
TMEM33, PLK1, LAMP1, SLC25A3, RPL27, NUP205, RAB1B, NPM1, AP3D1, TUBB3, PHGDH, CWC22, PSMB4, PCYOX1, SLC25A11, TEX10, SLC25A6, RCN2, SNRPB, ARCN1, SCML1, POLR2H, PPP2R1A, ZC3H18, TIMM50,
HNRNPDL, HSP90AA1, SKP1, LMAN1, NDUFS7, RPL18, RPL6, NUP188, DNAJA4, VIM, PARP1, SYNJ2BP, ATP2A2, MLLT11, NDUFS3, CSE1L, SERBP1, HSPA12A, ERCC1, TUBB4B, AIFM1
